Organism: Homo sapiens
Source: CellMarker 2.0
Tissue: Undefined
Condition: normal

Marker genes (3):
- HNF1A (HNF1 homeobox A): reported as TCF1; review (PMID 31997345)
- CXCR5 (C-X-C motif chemokine receptor 5): review (PMID 31997345)
- CD8A (CD8 subunit alpha): reported as CD8; review (PMID 31997345)

Cell type: Exhausted CD8+ T progenitor cell, Undefined
Papers: Beyond the concept of cold and hot tumors for the development of novel predictive biomarkers and the rational design of immunotherapy combination. International journal of cancer 2020 (PMID 31997345)
